Organism: Mus musculus (genes given as human orthologs)
Source: Harmonizome dataset MPO Gene-Phenotype Associations
Set type: phenotype
Association: gene-phenotype associations from phenotyping studies of knockout mice
Measurement: association by various assays depending on phenotype

Genes (7):
- HSF1 (heat shock transcription factor 1)
- HTT (huntingtin)
- LHX8 (LIM homeobox 8)
- LYNX1 (Ly6/neurotoxin 1)
- PITX3 (paired like homeodomain 3)
- TOR1A (torsin family 1 member A)
- VANGL2 (VANGL planar cell polarity protein 2)

Gene set: abnormal dorsal striatum morphology
any structural anomaly of the regions of the caudate nucleus and the putamen that lie dorsal to the anterior commissure (Mammalian Phenotype Ontology, MP_0004102)
Link: http://www.informatics.jax.org/searches/Phat.cgi?id=MP:0004102
